# AK028326

Organism: Mus musculus
Source: miEAA, NPInter mature

microRNAs (2):
- mmu-miR-200a-3p
- mmu-miR-93-5p
